Shortening of all phalanges of fingers
Homo sapiens, Human Phenotype Ontology gene annotations

Abnormal reduction in length affecting all phalanges.

Identifier: HP:0011910
Synonyms: Shortening of all finger bones
Parent terms: is a Short phalanx of finger

Genes with this phenotype in their diseases (3):
- CDH11 (cadherin 11): Elsahy-Waters syndrome (OMIM:211380, 1/1)
- SOX9 (SRY-box transcription factor 9): campomelic dysplasia (OMIM:114290)
- TRPS1 (transcriptional repressor GATA binding 1): Trichorhinophalangeal syndrome type 1 (ORPHA:77258, very frequent)
